# regulation of reactive oxygen species biosynthetic process

Organism: Arabidopsis thaliana
Source: Gene Ontology annotations
Aspect: biological process
Evidence codes: IBA biological aspect of ancestor; IMP mutant phenotype

Any process that modulates the frequency, rate or extent of reactive oxygen species biosynthetic process.

Genes annotated directly (10):
- AT1G05290 (CCT motif family protein): acts upstream of or within, IMP PMID:30705745
- AT1G56060 (cysteine-rich/transmembrane domain protein B): involved in, IMP PMID:30701352
- AT4G03410 (Peroxisomal membrane 22 kDa (Mpv17/PMP22) family protein): acts upstream of or within, IMP PMID:35084440
- AT4G12290 (Copper amine oxidase family protein): acts upstream of or within, IMP PMID:31226798
- ATL63 (TOXICOS EN LEVADURA 63): acts upstream of or within, IMP PMID:25704231
- HCF106 (Bacterial sec-independent translocation protein mttA/Hcf106): acts upstream of or within, IMP PMID:27744298
- LLG2 (LORELEI-LIKE-GPI ANCHORED PROTEIN 2): involved in, IBA
- LLG3 (LORELEI-LIKE-GPI ANCHORED PROTEIN 3): involved in, IBA
- PSB29 (photosystem II reaction center PSB29 protein): acts upstream of or within, IMP PMID:27744298
- SIK1 (Protein kinase superfamily protein): involved in, IMP PMID:30212650

Further genes annotated to more specific terms (11):
- AIRP1 (RING/U-box superfamily protein)
- AT1G54410 (dehydrin family protein)
- AT3G02860 (zinc ion binding protein)
- AT4G02820 (Pentatricopeptide repeat (PPR) superfamily protein)
- AT4G20860 (FAD-binding Berberine family protein)
- AT5G65300 (uncharacterized protein)
- LHCB2.1 (photosystem II light harvesting complex protein 2.1)
- LHCB2.2 (photosystem II light harvesting complex protein 2.2)
- LHCB2.3 (photosystem II light harvesting complex protein 2.3)
- RIPK (Protein kinase superfamily protein)
- RPH1 (resistance to phytophthora 1)

Identifier: GO:1903426
Synonyms: regulation of reactive oxygen species anabolism; regulation of reactive oxygen species biosynthesis; regulation of reactive oxygen species formation; regulation of reactive oxygen species synthesis
Parent terms: is a regulation of biosynthetic process; is a regulation of reactive oxygen species metabolic process
Regulates: regulates reactive oxygen species biosynthetic process
Child terms with annotated genes: regulation of hydrogen peroxide biosynthetic process (4); negative regulation of reactive oxygen species biosynthetic process (4); positive regulation of reactive oxygen species biosynthetic process (9)
